Cancer Stem cell:Myometrium
Homo sapiens, Enrichr library CellMarker Augmented 2021

Set type: marker genes of a cell type
Resource: http://biocc.hrbmu.edu.cn/CellMarker/

Genes (97):
ADGRE5, AHR, ANXA1, ANXA2, APOL6, B2M, BIRC3, CAPG, CARD16, CARD6, CASP1, CASP4, CD274, CD44, CD68, CD82, CLEC2B, CXCL8, DDX60, DDX60L, DOCK10, DPYD, DTX3L, ELK3, EMP1,
EMP3, ETS1, FAS, FOSL2, FXYD5, GBP1, GBP2, GBP3, GLIPR1, GSDMD, HLA-A, HLA-B, HLA-E, IFI16, IFI44, IFIH1, IFIT3, IL1B, IL7R, IRF1, JAK1, KCNN4, KLF6, LGALS1, LGALS3,
MDFIC, MLKL, MVP, NFKB1, NFKBIZ, NLRC5, NMI, OAS3, PARP12, PARP14, PARP9, PDCD1LG2, PHF11, PLAUR, PLP2, PRDM1, PSMB8, PSMB9, PTGER4, RAC2, RIN3, RUNX1, RUNX2, S100A10, S100A11,
S100A4, S100A6, SAMD9, SAMD9L, SERPINB8, SLFN5, SP100, SP110, SP140L, SRGN, STAT6, STK10, TAP1, TAPBP, TGFBR2, TIMP1, TLR1, TLR6, TNFAIP3, TRIM34, TRIM38, ZNFX1
